Organism: Homo sapiens
Source: DisGeNET, all sources
Class: Sign or Symptom

Score 0.1 to 0.3 (112):
- APP (amyloid beta precursor protein)
- PSEN1 (presenilin 1)
- MAPT (microtubule associated protein tau)
- C9orf72 (C9orf72-SMCR8 complex subunit)
- MT-CO2 (mitochondrially encoded cytochrome c oxidase II)
- PRNP (prion protein (Kanno blood group))
- TLR4 (toll like receptor 4)
- FAS (Fas cell surface death receptor)
- CP (ceruloplasmin)
- FMR1 (fragile X messenger ribonucleoprotein 1)
- GRN (granulin precursor)
- IL10 (interleukin 10)
- PIK3CA (phosphatidylinositol-4,5-bisphosphate 3-kinase catalytic subunit alpha)
- SCN2A (sodium voltage-gated channel alpha subunit 2)
- ABCA7 (ATP binding cassette subfamily A member 7)
- PRRT2 (proline rich transmembrane protein 2)
- ACHE (acetylcholinesterase (Yt blood group))
- APOE (apolipoprotein E)
- ARSA (arylsulfatase A)
- BDNF (brain derived neurotrophic factor)
- BMPR1A (bone morphogenetic protein receptor type 1A)
- C4A (complement C4A (Chido/Rodgers blood group))
- CCR1 (C-C motif chemokine receptor 1)
- CSF1R (colony stimulating factor 1 receptor)
- DNMT1 (DNA methyltransferase 1)
- ATN1 (atrophin 1)
- ECM1 (extracellular matrix protein 1)
- EIF2B1 (eukaryotic translation initiation factor 2B subunit alpha)
- FGF14 (fibroblast growth factor 14)
- MSH6 (mutS homolog 6)
- HLA-B (major histocompatibility complex, class I, B)
- HLA-DQB1 (major histocompatibility complex, class II, DQ beta 1)
- IL1B (interleukin 1 beta)
- IL12A (interleukin 12A)
- KCNQ2 (potassium voltage-gated channel subfamily Q member 2)
- KCNQ3 (potassium voltage-gated channel subfamily Q member 3)
- KRAS (KRas proto-oncogene, GTPase)
- EPCAM (epithelial cell adhesion molecule)
- MEFV (MEFV innate immunity regulator, pyrin)
- ATXN3 (ataxin 3)
- MLH1 (mutL homolog 1)
- MSH2 (mutS homolog 2)
- MT-CO1 (mitochondrially encoded cytochrome c oxidase I)
- MT-CO3 (mitochondrially encoded cytochrome c oxidase III)
- MT-ND1 (mitochondrially encoded NADH dehydrogenase 1)
- MT-ND4 (mitochondrially encoded NADH dehydrogenase 4)
- MT-ND5 (mitochondrially encoded NADH dehydrogenase 5)
- MT-ND6 (mitochondrially encoded NADH dehydrogenase 6)
- MT-TF (mitochondrially encoded tRNA phenylalanine)
- MT-TH (mitochondrially encoded tRNA histidine)
- MT-TL1 (mitochondrially encoded tRNA leucine 1 (UUA/G))
- MT-TQ (mitochondrially encoded tRNA glutamine)
- MT-TS1 (mitochondrially encoded tRNA serine 1 (UCN))
- MT-TS2 (mitochondrially encoded tRNA serine 2 (AGU/C))
- MT-TW (mitochondrially encoded tRNA tryptophan)
- MYD88 (MYD88 innate immune signal transduction adaptor)
- NOTCH3 (notch receptor 3)
- PAH (phenylalanine hydroxylase)
- PDGFB (platelet derived growth factor subunit B)
- PDGFRB (platelet derived growth factor receptor beta)
- PMS1 (PMS1 homolog 1, mismatch repair system component)
- PMS2 (PMS1 homolog 2, mismatch repair system component)
- POLG (DNA polymerase gamma, catalytic subunit)
- PRKAR1B (protein kinase cAMP-dependent type I regulatory subunit beta)
- PRKCG (protein kinase C gamma)
- PSAP (prosaposin)
- PSEN2 (presenilin 2)
- ALDH18A1 (aldehyde dehydrogenase 18 family member A1)
- RPS20 (ribosomal protein S20)
- ATXN1 (ataxin 1)
- SCN8A (sodium voltage-gated channel alpha subunit 8)
- SIM1 (SIM bHLH transcription factor 1)
- SLC20A2 (solute carrier family 20 member 2)
- SORL1 (sortilin related receptor 1)
- SPAST (spastin)
- SPG7 (SPG7 matrix AAA peptidase subunit, paraplegin)
- STAT4 (signal transducer and activator of transcription 4)
- VAMP1 (vesicle associated membrane protein 1)
- TGFBR2 (transforming growth factor beta receptor 2)
- TYROBP (transmembrane immune signaling adaptor TYROBP)
- VCP (valosin containing protein)
- KLRC4 (killer cell lectin like receptor C4)
- SQSTM1 (sequestosome 1)
- EIF2B4 (eukaryotic translation initiation factor 2B subunit delta)
- EIF2B3 (eukaryotic translation initiation factor 2B subunit gamma)
- EIF2B2 (eukaryotic translation initiation factor 2B subunit beta)
- EIF2B5 (eukaryotic translation initiation factor 2B subunit epsilon)
- XPR1 (xenotropic and polytropic retrovirus receptor 1)
- GNE (glucosamine (UDP-N-acetyl)-2-epimerase/N-acetylmannosamine kinase)
- SLC25A13 (solute carrier family 25 member 13)
- STUB1 (STIP1 homology and U-box containing protein 1)
- TOMM40 (translocase of outer mitochondrial membrane 40)
- AFG3L2 (AFG3 like matrix AAA peptidase subunit 2)
- FAN1 (FANCD2 and FANCI associated nuclease 1)
- VPS13A (vacuolar protein sorting 13 homolog A)
- CAMTA1 (calmodulin binding transcription activator 1)
- CHMP2B (charged multivesicular body protein 2B)
- MLH3 (mutL homolog 3)
- REEP2 (receptor accessory protein 2)
- ERAP1 (endoplasmic reticulum aminopeptidase 1)
- ADA2 (adenosine deaminase 2)
- TREM2 (triggering receptor expressed on myeloid cells 2)
- UGT1A1 (UDP glucuronosyltransferase family 1 member A1)
- TMEM106B (transmembrane protein 106B)
- TWNK (twinkle mtDNA helicase)
- JPH3 (junctophilin 3)
- MYORG (myogenesis regulating glycosidase)
- SEMA4A (semaphorin 4A)
- IL23R (interleukin 23 receptor)
- ACSF3 (acyl-CoA synthetase family member 3)
- UBAC2 (UBA domain containing 2)
- IL12A-AS1 (IL12A antisense RNA 1)

Score below 0.1, mostly text-mined (317):
CASP3, TNF, BACE1, ESR1, GRIN2B, NFE2L2, GABPA, IL6, ADRA2B, CAT, DLG4, GSK3B, HCRT, MME, MAPK1, SNCA, MCIDAS, PERCC1, AGT, BCL2, CDH1, CDK5, CHRNA4, CNR1, CREB1,
CSF2, CTNNB1, EPHB2, GFAP, GPX1, LAMC2, MAPK8, PTGS2, S100A9, TRPV1, SUCLA2, APLN, ACKR3, FNDC5, ACTB, ADRA1A, AGTR1, AKT1, BRCA2, BRS3, CASP1, CHAT, CRK, MAPK14, CTSB,
EDNRA, EPO, ESR2, FANCD2, GCG, GLUL, GPR42, NR3C1, GRM5, HMGB1, HTR6, IDE, IFNG, IGF1, NR3C2, NGF, NGFR, POMC, PPARG, PPP5C, PPT1, PRKCA, PVALB, RAC1, S100B,
ST3GAL4, SSTR4, SYP, TAC1, AIMP2, LPAR2, GRAP2, KAT5, AHSA1, CXCR6, OGA, CPLX1, KLK8, WWC1, SIRT1, SMUG1, RNF19A, POLDIP2, KIF17, PTPN5, MIR132, MTCO2P12, ADA, PARP1, AGER,
AHR, AKT2, ALOX5, APC, ATF4, ATP2A1, BCHE, CCND1, BMP1, KLF9, C3AR1, C5AR1, CALB1, CAMK4, CAPN1, CASP6, ENTPD1, LRBA, CHI3L1, CHRNB2, CLU, CNR2, COMT, CPA1, CSF3,
CSN2, CX3CR1, CYBB, CYP19A1, DAPK1, ACE, CFD, DPYSL2, DYRK1A, EGR1, SLC29A1, EZH2, PTK2B, FKBP5, FYN, GAD1, GJA1, GLP1R, GPT, GRIA1, GRM2, GRP, GSTM1, GSTT1, HDAC2,
HNF4A, HRES1, HTR2A, IFNB1, IGFBP7, IL1A, IL4, CXCL8, IL17A, INPPL1, INSR, IRAK1, IRS1, ITGAM, ITGB2, ITPR1, KCNA1, KCNK2, LAG3, LCN2, LEP, LGALS1, LGALS3, MAOB, MAP2,
MECP2, KMT2A, MTR, RNR2, NPY, NRGN, NT5E, NTF3, NUCB2, OPRM1, PAEP, PAM, PCSK1, PDE1B, PDK1, CFP, PIK3CB, PIK3CD, PIK3CG, PKM, PLA2G4A, PLAT, PPARD, PRCP, PRKAA1,
PRKAA2, PRKAB1, PRKCB, PRKCD, PRKG1, MAPK3, MAP2K7, EIF2AK2, PROP1, PROS1, RELN, PTGS1, RAP1GDS1, RARRES2, S100A1, SORT1, CCL3, CX3CL1, SDHD, SHBG, SLC6A4, SLC8A3, SOD1, SPRR2A, STAT1,
STAT3, CDKL5, TCN1, TERT, TFAM, TH, TIAM1, TLR2, TRPM2, TTC3, TUBA4A, VGF, WNT1, SLC30A3, PLA2G6, PDE5A, BECN1, RIPK1, CDK5R1, SELENBP1, LGI1, ADIPOQ, NTN1, GSTO1, HOMER1,
SLC25A27, CLOCK, ARHGAP32, HDAC4, SV2A, IGSF6, RACK1, ARID3B, CPLX2, NMU, PPARGC1A, BTG3, COPS5, TPPP, WDHD1, DKK1, SYNM, CRTC1, TARDBP, CADM1, QPCT, SLC17A5, REM1, FLVCR1, KCNIP3,
PRLH, GAL, ADIPOR1, CALML5, KCNK10, CCHCR1, TMED9, PGPEP1, HEATR3, APMAP, NDRG2, NLRC4, SNX6, PINK1, EHMT1, RNF34, TMX1, TTBK1, PLXNA4, FTMT, LRG1, SLCO6A1, PPM1K, OPN5, STH,
NEAT1, GSTK1, MIR107, MIR134, MIR137, MIR146A, MIR155, MIR204, MIR23A, MIR27A, MIR34A, MIR34C, TRIM72, MIR383, MIR448, ZGLP1, ECT

Disease: Forgetful
UMLS: C0542476
